Gene list: embryonic hemopoiesis (GO:0035162)
Species: Drosophila melanogaster
Database: FlyEnrichr library GO Biological Process GeneRIF
Set type: genes linked to the term through PubMed papers that mention both

Genes (11):
edin, gcm, heix, kn, lz, Mlf, Pvf2, Pvf3, sens, srp, Zfrp8
